Phenotype: Aplasia/Hypoplasia of the fallopian tube
Species: Homo sapiens
Database: Human Phenotype Ontology gene annotations
Description: Aplasia or developmental hypoplasia of the fallopian tube.
Identifier: HP:0008655
Synonyms: Absent/small fallopian tube; Absent/underdeveloped fallopian tube
Parent terms: is a Abnormal fallopian tube morphology
Child terms with annotated genes: Hypoplasia of the fallopian tube (3); Aplasia of the fallopian tube (1)

Genes with this phenotype in their diseases (1):
- AR (androgen receptor): Complete androgen insensitivity syndrome (ORPHA:99429, very frequent)

Further genes annotated to more specific terms (4):
DHH, WNT3, DCAF17, WNT4
